GO term: regulation of cell adhesion involved in heart morphogenesis
Species: Rattus norvegicus
Database: Gene Ontology annotations
Description: Any process that modulates the extent of cell adhesion contributing to the shaping of the heart.
Identifier: GO:0061344
Parent terms: is a regulation of cell adhesion
Regulates: regulates cell adhesion involved in heart morphogenesis
Aspect: biological process
Evidence codes: IEA electronic annotation; ISO sequence orthology

Genes annotated directly (3):
- Rbpj (recombination signal binding protein for immunoglobulin kappa J region): involved in, ISO
- Notch1 (notch receptor 1): involved in, IEA; ISO
- Rac1 (Rac family small GTPase 1): involved in, ISO
